Compound: timolol
Species: Homo sapiens
Database: DSigDB
Evidence: approved drug, PubChem bioassay activity

Targets (4):
- ADRB1 (adrenoceptor beta 1): IC50 0.0026 uM
- ADRB2 (adrenoceptor beta 2): IC50 0.000292 uM
- ADRB3 (adrenoceptor beta 3): IC50 0.452 uM
- CYP2D6 (cytochrome P450 family 2 subfamily D member 6 (gene/pseudogene)): IC50 11.0 uM; Potency 12.5893 uM; Potency 31.6228 uM
